Organism: Dictyostelium discoideum
Source: Gene Ontology annotations
Aspect: molecular function
Evidence codes: IBA biological aspect of ancestor; ISS sequence or structural similarity

Genes annotated directly (2):
- alg2 (hypothetical protein): enables, IBA
- alg3: enables, ISS

Further genes annotated to more specific terms (1):
DDB_G0279825

GO term: alpha-1,3-mannosyltransferase activity
Catalysis of the transfer of a mannose residue to an oligosaccharide, forming an alpha-(1->3) linkage.
Identifier: GO:0000033
Parent terms: is a mannosyltransferase activity
Child terms with annotated genes: GDP-Man:Man(1)GlcNAc(2)-PP-Dol alpha-1,3-mannosyltransferase activity (1); dol-P-Man:Man(5)GlcNAc(2)-PP-Dol alpha-1,3-mannosyltransferase activity (2)
